Organism: Homo sapiens
Source: HGNC gene groups

Members (19):
ADAMTS13 ADAMTS5 ADAMTS14 ADAMTS15 ADAMTS17 ADAMTS7 ADAMTS6 ADAMTS19 ADAMTS12 ADAMTS4 ADAMTS2 ADAMTS1 ADAMTS8 ADAMTS16 ADAMTS10 ADAMTS3 ADAMTS20 ADAMTS9 ADAMTS18

Gene group: ADAM metallopeptidases with thrombospondin type 1 motif (ADAMTS)
References: PMID:25770910.
Identifier: HGNC group 50
Parent terms: subgroup of Metzincin metallopeptidases
